15958557-Table1
Homo sapiens, Harmonizome dataset GeneSigDB Published Gene Signatures

Study: PMID:15958557
Link: http://genesigdb.org/genesigdb/signaturedetail.jsp?signatureId=15958557-Table1
Set type: PubMedID
Association: gene-PubMedID associations by PubMedID of publication reporting gene signature
Measurement: association by data aggregation

Genes (65):
- H1-2 (H1.2 linker histone, cluster member)
- CCNG1 (cyclin G1)
- GHR (growth hormone receptor)
- IL6 (interleukin 6)
- CP (ceruloplasmin)
- COL6A3 (collagen type VI alpha 3 chain)
- AK1 (adenylate kinase 1)
- H19 (H19 imprinted maternally expressed transcript)
- SCD (stearoyl-CoA desaturase)
- GADD45A (growth arrest and DNA damage inducible alpha)
- CRABP1 (cellular retinoic acid binding protein 1)
- FLOT1 (flotillin 1)
- TOP2A (DNA topoisomerase II alpha)
- CCNE2 (cyclin E2)
- LPL (lipoprotein lipase)
- BAX (BCL2 associated X, apoptosis regulator)
- POU3F3 (POU class 3 homeobox 3)
- MMP3 (matrix metallopeptidase 3)
- PTGIS (prostaglandin I2 synthase)
- CDKN1A (cyclin dependent kinase inhibitor 1A)
- CTSK (cathepsin K)
- IGF1 (insulin like growth factor 1)
- HGF (hepatocyte growth factor)
- TNIP1 (TNFAIP3 interacting protein 1)
- ENG (endoglin)
- HP (haptoglobin)
- THBS2 (thrombospondin 2)
- IGF2 (insulin like growth factor 2)
- CCK (cholecystokinin)
- CXCL1 (C-X-C motif chemokine ligand 1)
- TGFB1 (transforming growth factor beta 1)
- LCN2 (lipocalin 2)
- TFPI (tissue factor pathway inhibitor)
- PEG3 (paternally expressed 3)
- CEBPD (CCAAT enhancer binding protein delta)
- SPP1 (secreted phosphoprotein 1)
- SOD2 (superoxide dismutase 2)
- JUNB (JunB proto-oncogene, AP-1 transcription factor subunit)
- CCNA2 (cyclin A2)
- RAD23B (RAD23 nucleotide excision repair protein B)
- ID1 (inhibitor of DNA binding 1)
- NDN (necdin, MAGE family member)
- FOS (Fos proto-oncogene, AP-1 transcription factor subunit)
- TP53 (tumor protein p53)
- SAA3P (serum amyloid A3, pseudogene)
- IL1RN (interleukin 1 receptor antagonist)
- DLK1 (delta like non-canonical Notch ligand 1)
- TGFBI (transforming growth factor beta induced)
- SERPINE1 (serpin family E member 1)
- COL4A5 (collagen type IV alpha 5 chain)
- COL3A1 (collagen type III alpha 1 chain)
- SOCS3 (suppressor of cytokine signaling 3)
- FAS (Fas cell surface death receptor)
- LBP (lipopolysaccharide binding protein)
- NPY1R (neuropeptide Y receptor Y1)
- SERPINE2 (serpin family E member 2)
- PTGS2 (prostaglandin-endoperoxide synthase 2)
- TFRC (transferrin receptor)
- FOXF1 (forkhead box F1)
- SLC1A4 (solute carrier family 1 member 4)
- MKI67 (marker of proliferation Ki-67)
- CCL2 (C-C motif chemokine ligand 2)
- CRABP2 (cellular retinoic acid binding protein 2)
- PTGS1 (prostaglandin-endoperoxide synthase 1)
- ADH7 (alcohol dehydrogenase 7 (class IV), mu or sigma polypeptide)
